MACC1 (Homo sapiens): relations recorded in MSigDB transcription factor motif sets

MACC1 has its expression controlled by POU3F1; STAT1; STAT2; TCF3.